# response to cholesterol

Organism: Bos taurus
Source: Gene Ontology annotations
Aspect: biological process
Evidence codes: IEA electronic annotation; ISS sequence or structural similarity

Any process that results in a change in state or activity of a cell or an organism (in terms of movement, secretion, enzyme production, gene expression, etc.) as a result of a cholesterol stimulus.

Genes annotated directly (2):
- CCL3 (chemokine (C-C motif) ligand 3): involved in, ISS
- TGFB1 (transforming growth factor beta 1): involved in, IEA; ISS

Genes annotated directly: involved in, IEA (4):
ABCA2, CCR5, PMVK, SMAD2

Further genes annotated to more specific terms (6):
NFE2L1, LRP6, SMO, GPLD1, OSBPL7, PTCH1

Identifier: GO:0070723
Parent terms: is a response to sterol; is a response to alcohol
Child terms with annotated genes: cellular response to cholesterol (6)
